glycine biosynthetic process
Candidozyma auris, Gene Ontology annotations

The chemical reactions and pathways resulting in the formation of glycine, aminoethanoic acid.

Identifier: GO:0006545
Synonyms: glycine anabolism; glycine biosynthesis; glycine formation; glycine synthesis
Parent terms: is a glycine metabolic process; is a serine family amino acid biosynthetic process; is a proteinogenic amino acid biosynthetic process
Aspect: biological process
Evidence codes: IEA electronic annotation

Genes annotated directly: acts upstream of or within, IEA (4):
B9J08_000856 B9J08_003791 B9J08_005225 CJI97_000874
